regulation of execution phase of apoptosis
Homo sapiens, Harmonizome dataset GO Biological Process Annotations 2023

Any process that modulates the frequency, rate or extent of execution phase of apoptosis. (Gene Ontology, GO_1900117)

Link: http://amigo.geneontology.org/amigo/term/GO_1900117
Set type: biological process
Association: gene-biological process associations from curated gene annotations
Measurement: association by literature curation

Genes (25):
BCL2L1, BOK, CEL, CIDEA, DFFA, DYNLL1, FZD3, MTRNR2L1, MTRNR2L10, MTRNR2L11, MTRNR2L12, MTRNR2L13, MTRNR2L2, MTRNR2L3, MTRNR2L4, MTRNR2L5, MTRNR2L6, MTRNR2L7, MTRNR2L8, MTRNR2L9, PTGIS, SIRT2, TP53, TP53BP2, ZC3H12A
